# Etv2 (ets variant 2)

Organism: Mus musculus
Source: TFLink, small-scale evidence

Targets (7):
- Fli1 (Fli1 proto-oncogene, ETS transcription factor): chromatin immunoprecipitation assay, inferred by curator [GTRD, TRRUST]; PMID 29087512, 27924024, 24727028
- Flii (flightless I actin binding protein): inferred by curator [TRRUST]; PMID 29087512, 24727028
- Lmo2 (LIM domain only 2): inferred by curator [TRRUST]; PMID 29087512, 22628281
- Plau (plasminogen activator, urokinase): inferred by curator [TRRUST]; PMID 9710599, 29087512
- Sox9 (SRY (sex determining region Y)-box 9): inferred by curator [TRRUST]; PMID 29087512, 22613723
- Spi1 (Spi-1 proto-oncogene): inferred by curator [TRRUST]; PMID 29087512, 24583263
- Tek (TEK receptor tyrosine kinase): chromatin immunoprecipitation assay, inferred by curator [GTRD, TRRUST]; PMID 19129488, 29087512, 27924024
